Organism: Homo sapiens
Source: Enrichr library Tabula Sapiens
Set type: marker genes of a cell type
Resource: https://tabula-sapiens-portal.ds.czbiohub.org/

Genes (100):
ACTG1, ANXA1, ATF3, B2M, BTG1, BTG2, CALM1, CALM2, CCL2, CD9, CDKN1A, CEBPD, CLU, CRYAB, CST3, CYCS, DDX5, DNAJA1, DNAJB1, DST, EEF1A1, EGR1, EIF1, EMP1, FOS,
FOSB, FTH1, FTL, GADD45B, GPX3, H2AZ1, H3-3B, HLA-E, HNRNPA2B1, HSP90AA1, HSP90AB1, HSPA1A, HSPA1B, HSPA8, HSPH1, IER2, IER3, IGFBP7, IRF1, JUN, JUND, KLF4, LGALS1, LGI4, LMNA,
MAFF, MT-ATP6, MT-CO1, MT-CO2, MT-CO3, MT-CYB, MT-ND1, MT-ND2, MT-ND3, MT-ND4, MT-ND5, MT2A, NFKBIA, NNMT, NR4A1, NRXN1, PDK4, PLP1, PPP1R15A, PTMA, RCAN1, RGCC, RHOB, RPL28, RPL3,
RPL37A, RPL41, RPLP1, RPS2, RPS27, S100A10, S100A6, SAMHD1, SCN7A, SERTAD1, SOCS3, SOX4, SPARCL1, SRSF3, TCIM, TIMP3, TMSB10, TPT1, TUBA1A, UBB, VIM, VMP1, WSB1, ZFP36, ZFP36L1

Gene list: Large Intestine-monocyte
